Organism: Homo sapiens
Source: Harmonizome dataset DEPOD Substrates of Phosphatases
Set type: phosphatase
Association: substrate-phosphatase associations from curation of literature and protein informatics databases
Measurement: association by data aggregation

Genes (2):
MAPK1, MAPK14

Set: DUSP2
dual specificity phosphatase 2. The protein encoded by this gene is a member of the dual specificity protein phosphatase subfamily. These phosphatases inactivate their target kinases by dephosphorylating both the phosphoserine/threonine and phosphotyrosine residues. They negatively regulate members of the mitogen-activated protein (MAP) kinase superfamily (MAPK/ERK, SAPK/JNK, p38), which are associated with cellular proliferation and differentiation. Different members of the family of dual specificity phosphatases show distinct substrate specificities for various MAP kinases, different tissue distribution and subcellular localization, and different modes of inducibility of their expression by extracellular stimuli. This gene product inactivates ERK1 and ERK2, is predominantly expressed in hematopoietic tissues, and is localized in the nucleus. [provided by RefSeq, Jul 2008] (NCBI Entrez Gene Database, 1844)
Link: http://www.koehn.embl.de/depod/showp.php?gene=DUSP2
